chaperone
Homo sapiens, Harmonizome dataset Phosphosite Textmining Biological Term Annotations

Set type: biological term
Association: protein-biological term associations by occurrence of biological term in abstracts of publications describing phosphosite on protein
Measurement: association by text-mining

Genes (80):
ULK1 TSC2 TELO2 CHEK1 H4C1 WWOX EIF2S1 PAH CDC37 AK7 CBL NPM1 PTGES3 KCNK3 SSB MAPK14 RAD9A SH3BP2 MAPK8 AIMP1 FHIT PLA2G6 MAPK1 FER ARRB1
AR FOXO1 HDAC5 CFL1 CD247 EIF2AK3 STIP1 GSK3B HSF1 PTEN LIMK1 HSPB6 YWHAB HSPA1A ATG13 LIMK2 CCT2 PNCK ATXN3 RAD17 LCK TP53 CRYAB KCNK9 HSP90AA1
MAPKAPK2 BCR HSP90AB1 HSPB1 RPL13A TH AKT1 RPS6KB1 ESR1 GSTA4 STAT3 MAPT URI1 SRC CHEK2 DNAJC5 NUCLEOLIN SYK PRDX1 VCP CANX ASF1A BAG2 MAPK3 ASF1B
NOS3 BAD ERBB2 SUGT1 JUN
